Organism: Homo sapiens
Source: ChEA3 tissue library, retina
Content: genes co-expressed with the factor in samples of this tissue

Co-expressed genes (300):
CDA, MT4, IL27RA, OR2AT1P, ESAM, CHEK2P2, OR1N1, NFKBIA, RP11-19G24.2, FRG2C, RRN3P3, CD70, CEACAM3, TNFRSF17, HOXC9, ABCG2, IL6R, CITED4, MLKL, AGFG2, RP11-140K17.2, OR10A4, TNFRSF10A, RP11-793H13.12, NXPE2,
CXorf51A, RP5-1100E15.4, RP11-627D16.2, CTC-441N14.4, CTD-2165H16.3, LY6K, TRIML1, HOXC10, GS1-54N10.1, AC078974.2, FAM106DP, C19orf33, MTND2P2, RP11-574M7.2, OR1J2, CGAS, SEC14L4, SLC52A3, ANXA2R, CYP19A1, RP11-424E7.6, TUBB8P5, SFTPA2, OR8R1P, HTATIP2,
NIP7P3, DPPA2P3, RFPL4AP3, ANXA8, CTD-2522E6.4, RP11-546B8.6, ISG20, NPR1, ZBTB35, STYK1, AC006499.6, CT45A5, FGL1, MTG2, SIRPD, ATP5MGP7, RBMY2NP, OR8G7P, AC131056.6, RBMY3AP, DAZ4, CTD-3107M8.1, BNIP3P6, RP11-334E6.4, AC010733.5,
FAM47B, RBMY1HP, RP11-564C4.4, TSPY4, CFTRP3, RP11-454H13.1, RHAG, OR5D16, SLCO2B1, OR4D1, OR5BJ1P, TMEM247, RP11-331F4.1, TRAV1-1, OR4A40P, HNRNPA1P74, RP11-185H22.1, MRPL15P1, SFTPA1, RP3-425C14.7, PDX1, GDA, LIPK, GAPDHP26, RP11-15P13.1,
RPS4XP9, EEF1DP7, OR5M4P, OR7G2, KIR3DS1, TXNP2, RP11-1060J15.5, IGHVII-65-1, RP11-829H16.1, CLUHP1, MED6P1, HBBP1, CDY15P, RP11-362I1.2, AC005255.5, RP13-643D4.1, AC063976.1, RP11-463J7.3, OR11H3P, OR7E86P, OR52R1, RP11-716D19.1, OR6K4P, BPIFB6, OR5BL1P,
OR10Z1, ELOCP11, ELOCP16, RP1-59B16.1, HMGB1P30, DEFA7P, CDY1B, RP11-134C1.1, CRIP1, RP11-313E19.1, TRAV11, UBQLN1P1, IGHVII-22-1, TRBV5-1, RP11-812E19.12, OR7E4P, HSPA8P17, RBMY2EP, TP53TG3E, RP11-404F10.6, OR11H1, MTND1P24, RPL18AP17, AC016991.1, OR5T1,
OR4R1P, RP11-360K13.2, RP11-696F10.1, RP6-29D12.2, ELL2P2, MTCO3P28, CYP4F34P, USP9YP9, RP5-1166A24.1, AC011816.1, KIR2DP1, OR6C3, OR8K3, IGKV2D-14, RP11-790I12.3, AC017019.1, CST2P1, RP13-177J6.1, RP13-177J6.2, CDY18P, IGHV7-40, AC132479.4, SERPINA7P1, PTCD2P1, OR4K14,
OR51S1, RP11-113D19.9, OR7G1, IGHV3OR16-7, OR2AI1P, RP1-202I21.3, RPL7AP13, OR6C71P, RAB9AP2, RP11-467N20.8, RP11-111A24.1, CH17-60O17.6, RP11-710N8.3, KIR2DS1, OR2AF1P, GAPDHP34, ANGPT2, OR5D17P, OR51F2, TRAV22, OR4A8, RP11-322A17.3, RP11-104D21.1, OR14J1, RP11-669M2.2,
UGT2B27P, MRPS33P4, LCE1C, RP11-793L10.1, RP11-61D1.2, RP11-424E7.5, AC006366.3, ELOCP17, FAM170B, AC006326.3, CYP2AC1P, HOXC13, LL22NC03-23C6.12, OR52J2P, WBP1LP10, ACTR3BP5, ECM1P2, RPL23AP85, OR56A3, TRAV26-2, RP11-344L13.1, OR10G5P, OR8U8, RP11-962G15.2, OR9G4,
RP11-1058G23.1, PRSS59P, RP11-56P9.11, OR2AM1P, RP11-25J3.2, C1QBPP1, PLSCR2, RP11-384D10.1, AHCYP3, XXYAC-YM21GA2.1, RP11-597A11.3, RP11-134N8.2, OR52M2P, ABC13-48559800H2.2, ACTR3BP6, CH17-60O17.4, IGHV3-75, OR5T3, RP11-157F24.1, RP11-417P24.1, RPL31P53, AC018880.2, AC092421.1, FRG2GP, RBMY2KP,
RP11-993B23.1, SLC25A15P1, RP11-154D9.1, RPL23P11, RP11-323C15.1, OR11K2P, CYP2C44, RP11-274E7.1, RP11-45D17.1, IGKV3OR2-5, OR51F4P, OR1L3, RP11-683L23.6, CTB-161J7.2, RP11-776A13.2, RP11-75N20.2, OR5B17, HSD3BP2, RP11-90K18.1, OR1A2, KIR2DS3, AP000705.6, RPS29P24, RP11-810F22.1, TRGV3,
REREP2Y, IGHVII-31-1, OR7E109P, AC092013.1, CARD10, CTD-3051L14.13, OR52X1P, OR4A4P, RP11-408E5.4, OR4A44P, RP11-25D10.1, RP11-76E17.1, AC007322.7, AC009947.2, MTND1P1, RP11-379I19.2, TRAPPC2P5, OR52A4P, TRIM48, KRTAP13-6P, NDUFS5P6, IGLV4-3, RP11-44F14.4, TEC, TRAJ59

Transcription factor: HOXA9 (homeobox A9)
